# thyrotropin

Organism: Homo sapiens
Source: Harmonizome dataset GeneRIF Biological Term Annotations
Set type: biological term
Association: gene-biological term associations from literature-supported statements describing functions of genes
Measurement: association by literature curation

Genes (13):
- NKX2-1 (NK2 homeobox 1)
- TRH (thyrotropin releasing hormone)
- TPO (thyroid peroxidase)
- LHCGR (luteinizing hormone/choriogonadotropin receptor)
- TSHR (thyroid stimulating hormone receptor)
- PDE8B (phosphodiesterase 8B)
- IL6 (interleukin 6)
- SHC1 (SHC adaptor protein 1)
- GNAS (GNAS complex locus)
- UGT1A1 (UDP glucuronosyltransferase family 1 member A1)
- PRL (prolactin)
- TG (thyroglobulin)
- LEP (leptin)
